GO term: Cyc8(Ssn6)-Tup1 general repressor complex
Species: Schizosaccharomyces pombe
Database: Gene Ontology annotations
Description: A corepressor complex containing the WD-repeat protein Tup1p (S. cerevisiae) and Tup11/Tup12 (fission yeast) and the TPR repeat protein Cyc8p (S. cerevisiae) ssn6 (fission yeast) that is recruited to target genes by DNA-bound repressor proteins preferentially at regions where histones are deacetylated by the Clr6 class I HDAC, and recruits the SWI/SNF and SAGA complexes to promoters.
Identifier: GO:0160051
Synonyms: Tup11/Tup12 repressor complex
Parent terms: is a RNA polymerase II transcription repressor complex
Aspect: cellular component
Evidence codes: EXP inferred from experiment; NAS non-traceable author statement

Genes annotated directly (3):
- ssn6 (transcriptional corepressor Ssn6): part of, NAS PMID:15632072; EXP PMID:17101775
- tup11 (transcriptional corepressor Tup11): part of, NAS PMID:15632072; EXP PMID:17101775
- tup12 (transcriptional corepressor Tup12): part of, NAS PMID:15632072; EXP PMID:17101775
